Organism: Canis lupus familiaris
Source: Gene Ontology annotations
Aspect: biological process
Evidence codes: IEA electronic annotation

Genes annotated directly (1):
- EPHB2 (EPH receptor B2): involved in, IEA

GO term: neuron projection retraction
The organization process which results in the disassembly (either partial or complete) of constituent parts of a neuron projection. A neuron projection is a prolongation or process extending from a nerve cell, e.g. an axon or dendrite.
Identifier: GO:0106028
Synonyms: neuron projection disassembly
Parent terms: is a neuron projection organization
